Organism: Sus scrofa
Source: Gene Ontology annotations
Aspect: biological process
Further genes annotated only to more specific terms: 434
Evidence codes: IBA biological aspect of ancestor; IEA electronic annotation; IMP mutant phenotype; ISS sequence or structural similarity

Genes annotated directly (11):
- PDCL3 (phosducin like 3): involved in, IBA; IEA
- ACTA1 (actin alpha 1, skeletal muscle): involved in, ISS (has input UniProtKB:E1C3A6)
- POU5F1 (POU class 5 homeobox 1): involved in, IEA; ISS
- GPER1 (G protein-coupled estrogen receptor 1): involved in, IMP (has input UniProtKB:I3LK35) PMID:23840305; IEA
- IL4 (interleukin 4): involved in, IMP (has input CLDN5; occurs in endothelial cell of vascular tree) PMID:24280217; IEA
- LGALS9 (galectin 9): involved in, IBA
- MED23 (mediator complex subunit 23): involved in, IBA
- ZBTB7B (zinc finger and BTB domain containing 7B): involved in, IBA
- MIR181A-1 (microRNA mir-181a-1): involved in, IMP (occurs in adipocyte; has input UniProtKB:A0A286ZWY1; occurs in adipocyte; has input LPL; occurs in adipocyte) PMID:24098322
- SOX9 (SRY-box transcription factor 9): involved in, IEA; ISS
- TGFBR1 (transforming growth factor beta receptor 1): involved in, IEA; ISS

Genes annotated directly: involved in, IEA (190):
ACTG1, ADM2, ADTRP, AGER, ALOX12B, AMH, ANK2, APP, ARRB2, ATF2, ATF3, ATF4, ATM, ATP13A2, AVP, BCL3, BLNK, BMP2, BMP6, BMP7, BRCA1, C1QTNF1, CALCOCO1, CALCR, CALR,
CD28, CD34, CD3E, CD74, CEBPA, CHUK, CITED1, CLEC7A, CSF1, CSF2, CTCFL, CUX2, CYP26B1, DDRGK1, DDX3X, DGKQ, DKK1, DLL4, DNAJA4, DNMT1, DNMT3B, DROSHA, E2F1, EGF, EGR1,
EIF2AK3, EMILIN1, EPB41L4B, ERP29, ETS1, EZR, FGFR4, FN1, FOXC1, FOXD1, FUBP1, FUBP3, GAS6, GATA4, GATA5, GDF2, GDF7, GSK3A, HAND2, HCFC1, HIF1A, HINFP, HMGA2, HOXA5, HOXD3,
HPN, HSF1, ID1, ID3, IFNG, IKBKE, IL1A, IL34, INHBA, INS, ITGB3, KRAS, LAMP3, LEF1, LRP3, MAFG, MAP2K1, MAP2K2, MAPK14, MAZ, MBIP, MITF, MLLT6, MMP12, MYC,
MYCN, MYD88, MYLK2, MYOCD, MYOM1, NAT8, NFATC2, NFE2L2, NGF, NKX2-1, NKX3-1, NOTCH1, NR0B2, NTRK2, NTRK3, ODAM, OSR1, OVOL2, P2RX7, PABPC1L, PAWR, PAX6, PDCD10, PDGFB, PHB1,
PIK3CD, PIK3R3, PKP1, PLAG1, PLCG2, PLSCR1, POU3F1, POU4F1, PPARD, PPARGC1A, PRL, PSEN1, PTPN22, RAB27A, RAMP2, RAMP3, RARA, RELA, RGCC, RIGI, RIPK1, RNF207, SEC16B, SFRP4, SLC26A9,
SLC38A2, SMAD4, SMO, SNF8, SP1, SPRY2, STAP1, STAT3, STOX1, TADA3, TESC, TFRC, TGFBR3, TLE1, TLR2, TLR3, TLR4, TLR6, TLR9, TNF, TP53INP1, TRAF2, TREM2, TRIM6, TTBK1,
TWIST1, TYROBP, VDR, VPS35, VSTM2A, WNT16, WNT3, WNT3A, WNT5A, WNT6, WT1, YAP1, ZNF580, ZNF804A, ZPR1

Genes annotated directly: involved in, ISS (8):
SRY, CCL3L1, POU3F3, AVPR2, MT3, ADCYAP1, MEF2C, AR

Genes annotated directly: involved in, ISS; IEA (8):
PPM1F, MED1, NR5A1, CTSH, ID2, TGFB1, HMGB2, SOX11

Complexes and other annotated entities (31):
- lncRNA (ENSSSCG00050037484.1): involved in, IEA
- sRNA (ENSSSCG00070028147.1): involved in, IEA
- lncRNA (ENSSSCG00005032797.1): involved in, IEA
- lncRNA (ENSSSCG00030057859.1, ENSSSCG00060021910.1): involved in, IEA
- lncRNA (ENSSSCG00030060421.1): involved in, IEA
- lncRNA (ENSSSCG00000057763.1): involved in, IEA
- lncRNA (ENSSSCG00015020362.1): involved in, IEA
- sRNA (ENSSSCG00070028153.1): involved in, IEA
- sRNA (ENSSSCG00070028160.1): involved in, IEA
- lncRNA (ENSSSCG00025063760.1, ENSSSCG00035024661.1, ENSSSCG00065053569.1): involved in, IEA
- lncRNA (ENSSSCG00045028917.1, ENSSSCG00065027625.1): involved in, IEA
- sRNA (ENSSSCG00070028156.1): involved in, IEA
- sRNA (ENSSSCG00070008706.1): involved in, IEA
- sRNA (ENSSSCG00070008716.1): involved in, IEA
- sRNA (ENSSSCG00070008698.1): involved in, IEA
- lncRNA (ENSSSCG00035072393.1): involved in, IEA
- lncRNA (ENSSSCG00025064238.1): involved in, IEA
- lncRNA (ENSSSCG00050061075.1): involved in, IEA
- lncRNA (ENSSSCG00030057859.1): involved in, IEA
- lncRNA (ENSSSCG00060039879.1): involved in, IEA
- lncRNA (ENSSSCG00060021910.1): involved in, IEA
- lncRNA (ENSSSCG00045028917.1): involved in, IEA
- lncRNA (ENSSSCG00000047910.2): involved in, IEA
- lncRNA (ENSSSCG00040000687.1): involved in, IEA
- lncRNA (ENSSSCG00040002717.1): involved in, IEA
- lncRNA (ENSSSCG00055005250.1): involved in, IEA
- lncRNA (ENSSSCG00035072393.1, ENSSSCG00055005250.1): involved in, IEA
- lncRNA (ENSSSCG00065027625.1): involved in, IEA
- sRNA (ENSSSCG00070028155.1): involved in, IEA
- lncRNA (ENSSSCG00055013228.1): involved in, IEA
- sRNA (ENSSSCG00070008701.1): involved in, IEA

GO term: positive regulation of gene expression
Any process that increases the frequency, rate or extent of gene expression. Gene expression is the process in which a gene's coding sequence is converted into a mature gene product (protein or RNA).
Identifier: GO:0010628
Parent terms: is a regulation of gene expression; is a positive regulation of macromolecule biosynthetic process
Regulates: positively regulates gene expression
Child terms with annotated genes: positive regulation of cytokine production (276); positive regulation of production of molecular mediator of immune response (67); negative regulation of heterochromatin formation (10); positive regulation of RNA splicing (14); positive regulation of translation (87); negative regulation of post-transcriptional gene silencing (7); negative regulation of gene silencing by regulatory ncRNA (11); positive regulation of oxytocin production (1); positive regulation of gene expression, epigenetic (40); negative regulation of mRNA catabolic process (57); positive regulation of protein maturation (13); positive regulation of miRNA processing (2); positive regulation of 3'-UTR-mediated mRNA stabilization (4)
